# Gorham's disease

Organism: Homo sapiens
Source: Enrichr library Rare Diseases GeneRIF ARCHS4 Predictions
Set type: genes associated with a disease
Resource: https://www.ncbi.nlm.nih.gov/gene/about-generif

Genes (200):
NFKB2 HK3 SUSD6 MAP2K3 TNFRSF1B LCP2 ANXA11 APOBR GLIPR2 LCP1 CD300LB RNF149 TREM1 GPR84 MYO9B IFNGR2 SLC6A6 CLEC4E LAPTM5 ELL PPP1R18 SERPINB8 SIGLEC9 HLA-B GMIP
CMKLR1 CXCL16 EMILIN2 FOSL2 PPM1M SIGLEC5 GNAI2 NPL ARRB2 DOCK2 IRF1 EVI2B NCKAP1L MPEG1 TYROBP ARHGAP31 CCR5 RIN3 CD4 WAS NINJ1 ARSA TFE3 VASP RELB
CD68 STK40 ADAM8 STAT6 MAN2B1 CTSB SPI1 CTSZ FMNL1 TYMP LITAF CD53 GRN METRNL NCF1 LACTB AP5B1 RELT SBNO2 APBB1IP NADK ELF4 WIPF1 ITGAX ENG
ARHGAP27 RARA HLA-A TLR1 PLEKHO1 SMAP2 TRIM25 IGF2R OSCAR SIRPA CYTH4 ARHGEF2 ARHGAP30 RASSF5 PRKCD RHOG UNC93B1 LSP1 AMPD3 EHD1 VSIR LILRA6 BCL6 NCF4 IL10RA
LRRC25 PTPRE NFAM1 LAMP1 FCGRT RAPGEF1 CYBB TNFAIP2 ADA2 IL17RA STAB1 SQOR LRP10 SECTM1 CD14 CYTH1 FCER1G LGALS9 RNF19B IRF5 HLA-E ADGRE2 STX11 CEBPB LILRB3
HCK TLR2 GBP2 TMEM127 PLCB2 GPSM3 TOM1 PLEKHO2 CHST15 SAMHD1 SLC11A1 MAPKAPK2 THEMIS2 TBXAS1 ZYX LILRB4 LYN VAV1 LILRB1 ARAP1 NCF2 MVP AOAH PFKFB3 NOD2
TICAM1 C1QC CHST11 CSF1R C3AR1 ACSL1 PTAFR MGAT1 ITGAM KDM6B PILRA IFI30 CTSS MYO1F EFHD2 TPP1 ADGRE5 C5AR1 HCLS1 TNIP1 ZC3H12A PIK3AP1 TBC1D2B TLN1 EHBP1L1
FGR TLR4 TNFRSF14 MCL1 CD163 TAP1 NCF1B ADCY7 PIK3R5 LILRB2 RAB7B SLC43A2 IRAK3 AQP9 SLC15A3 CCR1 PARVG SIGLEC1 TCIRG1 TLR8 CSF2RB TNFRSF1A PLAUR BCL3 PSAP
